# PMC4876452 F7

Organism: Homo sapiens
Source: Enrichr library PFOCR Pathways 2023
Set type: genes read from a pathway figure of a published paper
Resource: https://pfocr.wikipathways.org/

Genes (42):
ACIN1, APAF1, ARHGDIB, BID, CASP10, CASP3, CASP6, CASP7, CASP8, CYCS, DAXX, DFFA, DFFB, DIABLO, FADD, FAS, GAS2, HTRA2, LIMK1, LMNA, PARP10, PARP11, PARP12, PARP14, PARP15,
PARP16, PARP2, PARP3, PARP4, PARP8, PARP9, ROCK1, SPTAN1, TANK, TBK1, TIPARP, TNKS, TNKS2, TRADD, TRAF2, XIAP, ZC3HAV1

Study: PMC4876452
